Gene set: lineagerestricted
Species: Homo sapiens
Database: Harmonizome dataset GeneRIF Biological Term Annotations
Set type: biological term
Association: gene-biological term associations from literature-supported statements describing functions of genes
Measurement: association by literature curation

Genes (7):
- KLF4 (KLF transcription factor 4)
- SOX2 (SRY-box transcription factor 2)
- MIR145 (microRNA 145)
- POU5F1 (POU class 5 homeobox 1)
- PTCH1 (patched 1)
- SHH (sonic hedgehog signaling molecule)
- ARL6IP5 (ARF like GTPase 6 interacting protein 5)
